B10 Regulatory B cell, Uterus, Cervical cancer and cervical intraepithelial neoplasia
Homo sapiens, CellMarker 2.0

Papers: Phenotypes, Functions, and Clinical Relevance of Regulatory B Cells in Cancer. Frontiers in immunology 2020 (PMID 33193391)
Tissue: Uterus
Condition: Cervical cancer and cervical intraepithelial neoplasia

Marker genes (3):
- CD5 (CD5 molecule): review (PMID 33193391)
- CD1D (CD1d molecule): review (PMID 33193391)
- CD19 (CD19 molecule): review (PMID 33193391)
